Organism: Homo sapiens
Source: Harmonizome dataset NURSA Protein Complexes
Set type: protein complex
Association: protein-protein complex associations by identification of protein in complex recovered using IP-MS
Measurement: protein complex by immuno-precipitation followed by mass spectrometry

Genes (167):
ACTBL2, ACTC1, ACTG1, ACTG2, AHNAK, ANLN, AQR, ARHGEF1, ARID2, ASCC3, BBX, BIRC2, BLM, C4B, CCAR1, CDC5L, CDK2AP1, CDK2AP2, CHD3, CHD4, CHD5, CHD8, CLASP1, CLASP2, CNOT1,
COPA, CRNKL1, CUL2, CUL5, CUX1, DCD, DDB1, DDX17, DDX46, DDX5, DHX15, DIABLO, DSG1, DSP, DYNLL1, DYNLL2, EDC4, EEF1A2, EFTUD2, EHD4, EIF4A2, EIF4G1, ELOB, ELOC, EPRS1,
EXOSC2, EXOSC4, GATAD2A, GATAD2B, GCFC2, GOLIM4, GTF2I, GTF2IRD1, GTSE1, H4C16, HCFC1, HDAC1, HDAC2, HDLBP, HELLS, HNRNPF, HNRNPH2, HNRNPK, HNRNPM, HNRNPU, HSP90AA1, HSP90AB1, HSPA1B, HSPA2, HSPA5,
HSPA6, HSPA8, ISY1, KIF23, KIF2C, KIFC1, KLF4, KNSTRN, LAS1L, LMNA, LRIG1, LYZ, MAD1L1, MATR3, MBD3, MKI67, MSH6, MTA1, MTA2, MTA3, MVP, MYO7A, NCOR1, NDRG1, NELFB,
NFRKB, NPPB, NUMA1, PARP1, PCBP1, PCMT1, POLDIP3, PPP2R3B, PRMT3, PRMT5, PRPF19, PRPF8, PTBP1, RACGAP1, RANGAP1, RBBP4, RBBP7, RFC1, RFC2, RFC3, RIF1, RPRD1A, RPRD2, RPS27A, RUVBL1,
SAFB, SCAF8, SMARCA4, SMARCC2, SMC4, SNRNP200, SNRPD1, SNRPD3, SNRPE, SNRPF, SNRPG, SNU13, SNW1, SP1, SPACA7, TARDBP, TFIP11, TLE3, TLE5, TOP2A, TPR, TRAF2, TRIM28, TRIM33, TRIM39,
TTK, TUBA1B, TUBA3E, TUBB, TUBB2A, TUBB3, TUBB4B, TUBB6, UBA52, UBN2, UBTF, VIM, WDHD1, WRNIP1, XAB2, XIAP, ZMYND8

Gene set: BL7656 (C2orf3)
